Disease: chronic conjunctivitis
Species: Mus musculus
Database: Alliance of Genome Resources disease annotations
Description: Long term inflammation of the conjunctiva, caused by a variety of agents.
Identifier: DOID:2475
Parent terms: is a conjunctivitis
Child terms with annotated genes: allergic conjunctivitis (19)
Evidence codes: IEA electronic annotation

Associated genes (2):
- Fas (Fas cell surface death receptor): marker via orthology, IEA based on FAS (Hsa)
- Lamp2 (lysosomal-associated membrane protein 2): implicated via orthology, IEA based on Lamp2 (Rno)

Further genes annotated to more specific terms (19):
- Il1rn (interleukin 1 receptor antagonist)
- Irf1 (interferon regulatory factor 1)
- Muc4 (mucin 4)
- Muc2 (mucin 2)
- Il10 (interleukin 10)
- Lck (lck proto-oncogene, Src family tyrosine kinase)
- Ccl5 (C-C motif chemokine ligand 5)
- Ccl12 (C-C motif chemokine ligand 12)
- Pla2g2a (phospholipase A2, group IIA (platelets, synovial fluid))
- Tnc (tenascin C)
- Icam1 (intercellular adhesion molecule 1)
- Tlr9 (toll-like receptor 9)
- Ccl7 (C-C motif chemokine ligand 7)
- Tlr4 (toll-like receptor 4)
- Ifng (interferon gamma)
- Ccl11 (C-C motif chemokine ligand 11)
- Il4ra (interleukin 4 receptor, alpha)
- Il13 (interleukin 13)
- Muc1 (mucin 1, transmembrane)
